eif1
Homo sapiens, Harmonizome dataset GeneRIF Biological Term Annotations

eukaryotic translation initiation factor 1.  (NCBI Entrez Gene Database, 10209)

Set type: biological term
Association: gene-biological term associations from literature-supported statements describing functions of genes
Measurement: association by literature curation

Genes (7):
EIF2S2, EIF3J, EIF2S1, EIF1AY, EIF1AX, EIF1, EIF5
